# congenital disorder of glycosylation Ik

Organism: Rattus norvegicus
Source: Rat Genome Database disease ontology annotations
Evidence codes: ISO sequence orthology

A congenital disorder of glycosylation I that is characterized by severe developmental and psychomotor delay, muscular hypotonia, intractable early-onset seizures, and microcephaly and has material basis in homozygous or compound heterozygous mutation in the gene encoding beta-1,4-mannosyltransferase on chromosome 16p13.

Genes annotated directly (1):
- Alg1 (ALG1, chitobiosyldiphosphodolichol beta-mannosyltransferase): ISO from CTD; ISO from OMIM; ISO from ClinVar PMID:14709599

Identifier: DOID:0080563
Synonyms: ALG1-congenital disorder of glycosylation; ALG1-related condition; CDG1K; CDG Ik; CDGIk; congenital disorder of glycosylation 1k
Parent terms: is a congenital disorder of glycosylation type I; is a autosomal recessive disease
